# SP2 (Sp2 transcription factor) (part 2 of 6)

Organism: Homo sapiens
Source: GTRD 20.06
Method: at least one ChIP-seq meta-cluster of the factor in the promoter, -1000 to +100 bp from the transcription start site

Bound genes, continued:
CENPN, CENPO, CENPP, CENPQ, CENPS, CENPS-CORT, CENPT, CENPU, CENPV, CENPW, CENPX, CEP104, CEP112, CEP120, CEP126, CEP128, CEP131, CEP15, CEP152, CEP162, CEP164, CEP170, CEP170B, CEP19, CEP192,
CEP20, CEP250, CEP290, CEP295, CEP350, CEP41, CEP43, CEP44, CEP55, CEP57, CEP57L1, CEP63, CEP68, CEP70, CEP72, CEP76, CEP78, CEP83, CEP83-DT, CEP85, CEP85L, CEP89, CEP95, CEP97, CERCAM,
CERK, CERKL, CEROX1, CERS1, CERS2, CERS4, CERS5, CERS6, CERT1, CES2, CES3, CETN1, CETN2, CETN3, CETN3-AS1, CFAP119, CFAP144, CFAP161, CFAP184, CFAP20, CFAP206, CFAP20DC, CFAP210, CFAP221, CFAP263,
CFAP276, CFAP298, CFAP298-TCP10L, CFAP299, CFAP300, CFAP36, CFAP410, CFAP418, CFAP418-AS1, CFAP43, CFAP52, CFAP53, CFAP57, CFAP58, CFAP58-DT, CFAP61, CFAP65-AS1, CFAP68, CFAP73, CFAP90, CFAP92, CFAP96, CFAP97, CFAP99, CFB,
CFDP1, CFL1, CFL1P1, CFL2, CFLAR, CGA, CGB7, CGGBP1, CGN, CGNL1, CGRRF1, CHAC1, CHADL, CHAF1A, CHAF1B, CHAMP1, CHAT, CHCHD1, CHCHD10, CHCHD2, CHCHD3, CHCHD4, CHCHD5, CHCHD6, CHCHD7,
CHCT1, CHD1, CHD1L, CHD2, CHD3, CHD4, CHD6, CHD7, CHD8, CHD9, CHD9NB, CHDH, CHEK1, CHEK2, CHERP, CHFR, CHGA, CHGB, CHIC1, CHID1, CHIT1, CHKA, CHKB, CHKB-CPT1B, CHKB-DT,
CHL1, CHLSN, CHM, CHML, CHMP1A, CHMP1B, CHMP2A, CHMP3, CHMP4A, CHMP4B, CHMP4C, CHMP5, CHMP6, CHMP7, CHN1, CHN2, CHP1, CHP2, CHPF, CHPF2, CHPT1, CHRAC1, CHRD, CHRM1-AS1, CHRM3,
CHRNA3, CHRNA4, CHRNA5, CHRNA7, CHRNB1, CHRNB4, CHRND, CHRNE, CHROMR, CHST1, CHST10, CHST11, CHST12, CHST13, CHST14, CHST15, CHST2, CHST3, CHST4, CHST7, CHST8, CHSY1, CHSY3, CHTF18, CHTF8,
CHTOP, CHUK, CHURC1, CHURC1-FNTB, CIAO1, CIAO2A, CIAO2B, CIAO3, CIAPIN1, CIART, CIB1, CIB2, CIBAR2, CIC, CIDECP1, CILK1, CILP2, CIMAP1C, CIMAP3, CIMIP5, CIMIP6, CINP, CIP2A, CIPC, CIRBP,
CIRSR, CISD1, CISD2, CISD3, CISH, CIT, CITED2, CITED4, CIZ1, CKAP2, CKAP2-DT, CKAP2L, CKAP4, CKAP5, CKB, CKLF, CKLF-CMTM1, CKMT2, CKMT2-AS1, CKS1B, CKS2, CLASP1, CLASP2, CLASRP, CLBA1,
CLCC1, CLCF1, CLCN2, CLCN3, CLCN5, CLCN6, CLCNKA, CLCNKB, CLDN12, CLDN14-AS1, CLDN19, CLDN23, CLDN3, CLDN6, CLDND1, CLDND1-AS1, CLEC11A, CLEC16A, CLEC4OP, CLGN, CLHC1, CLIC1, CLIC3, CLIC4, CLIC5,
CLINT1, CLIP1, CLIP2, CLK1, CLK2, CLK3, CLK4, CLMB, CLMN, CLMP, CLN3, CLN5, CLN6, CLN8, CLN8-AS1, CLNS1A, CLOCK, CLP1, CLPB, CLPP, CLPSL2, CLPTM1, CLPTM1L, CLPX, CLSPN,
CLSTN1, CLSTN3, CLTA, CLTB, CLTC, CLTCL1, CLU, CLUH, CLUHP3, CLUL1, CLYBL, CMAS, CMBL, CMC1, CMC2, CMC4, CMIP, CMPK1, CMTM3, CMTM4, CMTM5, CMTM6, CMTM7, CMTM8, CMTR1,
CMTR2, CNBD2, CNBP, CNDP2, CNEP1R1, CNGA1, CNGA4, CNIH2, CNIH3, CNIH3-AS2, CNIH4, CNKSR3, CNN1, CNN2, CNN3, CNNM2, CNNM3, CNNM4, CNOT1, CNOT10, CNOT11, CNOT12, CNOT2, CNOT3, CNOT4,
CNOT6, CNOT6L, CNOT7, CNOT8, CNOT9, CNP, CNPPD1, CNPY2, CNPY3, CNPY4, CNR1, CNST, CNTD1, CNTLN, CNTN1, CNTNAP1, CNTNAP3B, CNTNAP5, CNTNAP5-DT, CNTRL, CNTROB, COA1, COA3, COA4, COA5,
COA6, COA7, COA8, COASY, COBLL1, COCH, COG1, COG2, COG3, COG4, COG5, COG6, COG7, COG8, COIL, COL11A2, COL12A1, COL13A1, COL14A1, COL16A1, COL17A1, COL18A1, COL19A1, COL1A1, COL20A1,
COL21A1, COL24A1, COL25A1, COL25A1-DT, COL2A1, COL4A1, COL4A2, COL4A3, COL4A4, COL4A5, COL4A6, COL5A1, COL5A3, COL6A1, COL6A2, COL6A4P1, COL7A1, COL8A1, COL9A2, COL9A3, COLEC12, COLGALT1, COMMD1, COMMD2, COMMD4,
COMMD5, COMMD6, COMMD7, COMMD8, COMMD9, COMT, COMTD1, COP1, COPA, COPB2, COPB2-DT, COPE, COPG2, COPRS, COPS2, COPS3, COPS4, COPS5, COPS6, COPS7A, COPS7B, COPS8, COPS8-DT, COPS9, COPZ1,
COQ10A, COQ10B, COQ2, COQ3, COQ4, COQ5, COQ6, COQ7, COQ7-DT, COQ8A, COQ8B, COQ9, CORIN, CORO1A, CORO1B, CORO1C, CORO2A, CORO2B, CORO6, CORO7, CORO7-PAM16, COSMOC, COTL1, COX10, COX10-DT,
COX11, COX14, COX15, COX16, COX17, COX18, COX20, COX4I1, COX4I2, COX5A, COX5B, COX6A1, COX6B1, COX6B2, COX7A2, COX7A2L, COX7C, COX8A, COX8CP1, COXFA4L2, CPAMD8, CPAP, CPB2-AS1, CPD, CPE,
CPEB1, CPEB1-AS1, CPEB2, CPEB2-DT, CPEB3, CPEB4, CPLANE1, CPLANE2, CPLX1, CPLX2, CPM, CPNE1, CPNE2, CPNE3, CPNE8, CPOX, CPPED1, CPQ, CPS1, CPSF1, CPSF2, CPSF3, CPSF4, CPSF6, CPSF7,
CPT1A, CPT1B, CPT1C, CPT2, CPTP, CPZ, CR1L, CR2, CR559946.1, CR559946.2, CRABP2, CRACDL, CRACR2A, CRACR2B, CRADD, CRAMP1, CRAT, CRB2, CRBN, CRCP, CREB1, CREB3, CREB3L1, CREB3L2, CREB3L3,
CREB3L4, CREB5, CREBBP, CREBL2, CREBRF, CREBZF, CREG1, CRELD1, CRELD2, CREM, CRHR1, CRIM1, CRIM1-DT, CRIP1, CRIP2, CRIP3, CRIPT, CRISPLD1, CRISPLD2, CRK, CRKL, CRLF1, CRLF3, CRLS1, CRMP1,
CRNKL1, CROCC, CROCC2, CROCCP2, CROCCP3, CROT, CRTAC1, CRTAP, CRTC1, CRTC2, CRTC3, CRTC3-AS1, CRY1, CRY2, CRYBG1, CRYBG2, CRYBG3, CRYL1, CRYM, CRYZL1, CS, CSAD, CSDE1, CSE1L, CSE1L-DT,
CSGALNACT1, CSGALNACT2, CSGALNACT2-DT, CSK, CSKMT, CSNK1A1, CSNK1D, CSNK1E, CSNK1G1, CSNK1G2, CSNK1G3, CSNK2A1, CSNK2A2, CSNK2B, CSPG4, CSPG5, CSPP1, CSRNP1, CSRNP2, CSRNP3, CSRP1, CSRP1-AS1, CSRP2, CST3, CSTB,
CSTF1, CSTF2, CSTF2T, CSTF3, CSTF3-DT, CSTPP1, CT47C1, CT62, CT66, CT75, CTBP1, CTBP1-DT, CTBP2, CTBS, CTC1, CTCF, CTDNEP1, CTDP1, CTDP1-DT, CTDSP1, CTDSP2, CTDSPL, CTDSPL2, CTF1, CTH,
CTHRC1, CTIF, CTNNA1, CTNNA1-AS1, CTNNAL1, CTNNB1, CTNNBIP1, CTNNBL1, CTNND1, CTNS, CTPS1, CTR9, CTSA, CTSB, CTSC, CTSD, CTSH, CTSL, CTSV, CTSZ, CTTN, CTTNBP2, CTTNBP2NL, CTU1, CTU2,
CTXN1, CUEDC1, CUEDC2, CUL1, CUL2, CUL3, CUL4A, CUL4B, CUL5, CUL7, CUL9, CUTA, CUTC, CWC15, CWC25, CWC27, CWF19L1, CXADR, CXCL1, CXCL16, CXCL2, CXCL6, CXCR4, CXorf38, CXorf58,
CXorf65, CXXC1, CXXC4, CXXC5, CYB561, CYB561A3, CYB561D1, CYB561D2, CYB5A, CYB5B, CYB5D1, CYB5D2, CYB5R1, CYB5R3, CYB5R4, CYB5R5, CYBA, CYBC1, CYBRD1, CYC1, CYCS, CYFIP1, CYFIP2, CYLD, CYP1A1,
CYP1B1, CYP20A1, CYP24A1, CYP26A1, CYP26B1, CYP27B1, CYP2J2, CYP2R1, CYP2S1, CYP2U1, CYP39A1, CYP3A5, CYP46A1, CYP4F22, CYP4V2, CYP4X1, CYP51A1, CYP51A1-AS1, CYREN, CYRIB, CYSRT1, CYSTM1, CYTH1, CYTH2, CYTH3,
CZIB, CZIB-DT, D2HGDH, DAAM1, DAAM2, DAB1, DAB2, DAB2IP, DACH1, DACH2, DACT1, DACT3, DACT3-AS1, DAD1, DAG1, DAGLB, DALRD3, DANCR, DAND5, DANT2, DAP, DAP-DT, DAP3, DAPK1, DAPK2,
DAPK3, DARS1, DARS1-AS1, DARS2, DAXX, DAZAP1, DAZAP2, DBF4, DBF4B, DBI, DBIL5P, DBN1, DBNDD1, DBNDD2, DBNL, DBP, DBR1, DBT, DBX2, DCAF1, DCAF11, DCAF12, DCAF13, DCAF15, DCAF16,
DCAF17, DCAF4, DCAF5, DCAF6, DCAF7, DCAF8, DCAKD, DCBLD1, DCBLD2, DCDC1, DCDC2, DCHS1, DCHS2, DCK, DCLK1, DCLK2, DCLK3, DCLRE1A, DCLRE1B, DCLRE1C, DCP1A, DCP1B, DCP2, DCPH1, DCPS,
DCTD, DCTN1, DCTN2, DCTN3, DCTN4, DCTN5, DCTN6, DCTN6-DT, DCTPP1, DCUN1D1, DCUN1D2, DCUN1D3, DCUN1D4, DCUN1D5, DCXR, DCXR-DT, DDA1, DDAH1, DDAH2, DDB1, DDB2, DDHD1, DDHD1-DT, DDHD2, DDI2,
DDIAS, DDIT3, DDIT4, DDIT4L-AS1, DDN, DDOST, DDR1, DDRGK1, DDX1, DDX10, DDX11, DDX11-AS1, DDX18, DDX19A, DDX19A-DT, DDX19B, DDX20, DDX21, DDX23, DDX24, DDX27, DDX31, DDX39A, DDX39B, DDX39B-AS1,
DDX3X, DDX41, DDX42, DDX46, DDX49, DDX5, DDX50, DDX51, DDX52, DDX54, DDX55, DDX56, DDX59, DDX59-AS1, DDX6, DEAF1, DECR2, DEDD, DEDD2, DEF6, DEF8, DEGS1, DEGS2, DEK, DELE1,
DEMA1, DENND10, DENND11, DENND1A, DENND1B, DENND1C, DENND2A, DENND2B, DENND2C, DENND3, DENND3-AS1, DENND4A, DENND4B, DENND4C, DENND5A, DENND5B, DENND5B-AS1, DENND6A, DENND6A-DT, DENND6B, DENR, DEPDC1, DEPDC1B, DEPDC4, DEPDC5,
DEPDC7, DEPP1, DEPTOR, DERA, DERL1, DERL2, DERL3, DES, DESI1, DESI2, DET1, DEXI, DFFA, DFFB, DGAT1, DGAT2, DGAT2-DT, DGCR2, DGCR5-1, DGCR6L, DGCR8, DGKA, DGKE, DGKG, DGKH,
DGKK, DGKQ, DGKZ, DGLUCY, DGUOK, DGUOK-AS1, DHCR24, DHCR7, DHCR7-DT, DHDDS, DHDH, DHFR, DHFR2, DHODH, DHPS, DHRS1, DHRS11, DHRS12, DHRS13, DHRS3, DHRS4, DHRS4-AS1, DHRS4L1, DHRS7, DHRS7B,
DHTKD1, DHX15, DHX16, DHX29, DHX30, DHX32, DHX33, DHX34, DHX35, DHX36, DHX37, DHX38, DHX40, DHX57, DHX58, DHX8, DHX9, DIABLO, DIAPH1, DIAPH2, DIAPH3, DICER1, DICER1-AS1, DIDO1, DIMT1,
DIO3, DIO3OS, DIP2A, DIP2C, DIPK1B, DIPK2A, DIRAS1, DIRAS2, DIS3, DIS3L, DIS3L-AS1, DIS3L2, DISC1, DISP2, DISP3, DIXDC1, DKC1, DKFZP434A062, DKK1, DKK2, DKK3, DKKL1, DLAT, DLC1, DLD,
DLEU2, DLG1, DLG1-AS1, DLG2, DLG3, DLG3-AS1, DLG4, DLG5, DLGAP1, DLGAP3, DLGAP4, DLGAP4-AS1, DLGAP5, DLK2, DLL1, DLL3, DLL4, DLST, DLX1, DLX2, DLX2-DT, DLX3, DLX4, DLX5, DLX6,
DMAC2, DMAC2L, DMAP1, DMC1, DMKN, DMPK, DMRT3, DMRTA1, DMRTA2, DMRTC2, DMTF1, DMTF1-AS1, DMTN, DMWD, DMXL1, DMXL2, DNA2, DNAAF1, DNAAF10, DNAAF19, DNAAF3, DNAAF4, DNAAF4-CCPG1, DNAAF5, DNAAF6,
DNAAF8, DNAAF9, DNAH11, DNAH14, DNAH2, DNAH6, DNAH7, DNAI1, DNAI3, DNAI4, DNAI7, DNAJA1, DNAJA2, DNAJA2-DT, DNAJA3, DNAJB1, DNAJB11, DNAJB12, DNAJB14, DNAJB2, DNAJB4, DNAJB5, DNAJB5-DT, DNAJB6, DNAJB9,
DNAJC1, DNAJC10, DNAJC11, DNAJC12, DNAJC13, DNAJC14, DNAJC16, DNAJC17, DNAJC18, DNAJC19, DNAJC2, DNAJC21, DNAJC22, DNAJC24, DNAJC25, DNAJC25-GNG10, DNAJC27, DNAJC27-AS1, DNAJC28, DNAJC3, DNAJC3-DT, DNAJC30, DNAJC4, DNAJC5, DNAJC6,
DNAJC7, DNAJC8, DNAJC9, DNAJC9-AS1, DNAL1, DNAL4, DNALI1, DNASE1, DNASE1L1, DNASE1L2, DNASE2, DNLZ, DNM1, DNM1L, DNM2, DNM3, DNMBP, DNMT1, DNMT3A, DNMT3B, DNPEP, DNPEP-AS1, DNPH1, DNTTIP1, DNTTIP2,
DOC2A, DOCK1, DOCK10, DOCK11, DOCK4, DOCK5, DOCK7, DOCK7-DT, DOCK8, DOCK9, DOHH, DOK1, DOK4, DOLK, DOLPP1, DONSON, DOP1A, DOP1B, DORIP1, DOT1L, DOT1L-AS1, DPAGT1, DPCD, DPEP1, DPF1,
DPF2, DPF3, DPH1, DPH2, DPH3, DPH6-DT, DPH7, DPM1, DPM2, DPM3, DPP3, DPP8, DPP9, DPP9-AS1, DPY19L1, DPY19L2, DPY19L2P1, DPY19L2P2, DPY19L2P3, DPY19L2P4, DPY19L3, DPY19L3-DT, DPY19L4, DPY30, DPYD,
DPYSL2, DPYSL3, DPYSL4, DPYSL5, DR1, DRAM1, DRAP1, DRAXIN, DRC10, DRC12, DRC2, DRC3, DRC4, DRC8, DRC9, DRD2, DRD4, DRG1, DRG2, DROSHA, DSC2, DSC3, DSCC1, DSCR4, DSCR8,
DSE, DSEL, DSG2, DSN1, DSP, DSP-AS1, DST, DSTN, DSTYK, DTD1, DTD2, DTL, DTNA, DTNB, DTNBP1, DTWD1, DTWD2, DTX1, DTX3, DTX3L, DTX4, DTYMK, DUBR, DUS1L, DUS3L,
DUS4L, DUSP1, DUSP10, DUSP11, DUSP12, DUSP14, DUSP15, DUSP16, DUSP18, DUSP19, DUSP22, DUSP23, DUSP28, DUSP3, DUSP4, DUSP5, DUSP6, DUSP7, DUSP8, DUSP9, DUT, DUT-AS1, DVL1, DVL2, DVL3,
DXO, DYNC1H1, DYNC1I1, DYNC1I2, DYNC1LI1, DYNC1LI2, DYNC1LI2-DT, DYNC2I1, DYNC2I2, DYNC2LI1, DYNLL1, DYNLL2, DYNLL2-DT, DYNLRB1, DYNLRB2, DYNLT1, DYNLT2, DYNLT2B, DYNLT3, DYNLT4, DYRK1A, DYRK1B, DYRK2, DYRK3, DYRK3-AS1,
DYRK4, DYSF, DZANK1, DZIP1, DZIP1L, DZIP3, E2F1, E2F2, E2F3, E2F4, E2F5, E2F6, E2F7, E2F8, E4F1, EAF1, EAF2, EAPP, EARS2, EBAG9, EBF1, EBF2, EBF3, EBF4, EBI3,
EBLN3P, EBNA1BP2, EBP, EBPL, ECD, ECE1, ECE2, ECEL1, ECH1, ECHDC1, ECHDC2, ECHS1, ECI1, ECI2, ECI2-DT, ECM1, ECPAS, ECSIT, ECT2, EDA, EDA2R, EDARADD, EDC3, EDC4, EDEM1,
EDEM2, EDEM3, EDF1, EDIL3, EDIL3-DT, EDNRB, EDRF1, EDRF1-DT, EEA1, EED, EEF1A1, EEF1A1P23, EEF1A2, EEF1AKMT1, EEF1AKMT2, EEF1AKMT3, EEF1B2, EEF1D, EEF1E1, EEF1G, EEF2, EEF2K, EEF2KMT, EEFSEC, EEIG1,
EEIG2, EEPD1, EFCAB10, EFCAB11, EFCAB12, EFCAB13, EFCAB14, EFCAB5, EFCAB6, EFCAB6-DT, EFCAB7, EFCC1, EFEMP1, EFEMP2, EFHB, EFHC1, EFHD1, EFHD2, EFL1, EFNA1, EFNA2, EFNA3, EFNA4, EFNA4-EFNA3, EFNA5,
EFNB1, EFNB2, EFNB3, EFR3A, EFR3B, EFTUD2, EGFL7, EGFLAM, EGFR, EGLN1, EGLN2, EGLN3, EGR1, EGR2, EHBP1, EHD1, EHD2, EHD3, EHD4, EHHADH, EHMT1, EHMT2, EHMT2-AS1, EI24, EID1,
EIF1, EIF1AD, EIF1AX, EIF1B, EIF2A, EIF2AK1, EIF2AK2, EIF2AK3, EIF2AK3-DT, EIF2AK4, EIF2B1, EIF2B2, EIF2B3, EIF2B4, EIF2B5, EIF2D, EIF2S1, EIF2S2, EIF2S3, EIF3A, EIF3B, EIF3D, EIF3E, EIF3F, EIF3G,
EIF3H, EIF3I, EIF3J, EIF3J-DT, EIF3K, EIF3L, EIF3M, EIF4A1, EIF4A2, EIF4A3, EIF4B, EIF4E, EIF4E1B, EIF4E2, EIF4EBP1, EIF4EBP2, EIF4ENIF1, EIF4G1, EIF4G2, EIF5, EIF5A, EIF5A2, EIF5B, EIF6, EIPR1,
ELAC1, ELAC2, ELANE, ELAPOR1, ELAPOR2, ELAVL1, ELAVL2, ELAVL3, ELF1, ELF2, ELF4, ELFN1-AS1, ELK1, ELK3, ELK4, ELL, ELL2, ELL3, ELMO2, ELMO3, ELMOD1, ELMOD2, ELMOD3, ELOA, ELOB,
ELOC, ELOF1, ELOVL1, ELOVL2, ELOVL2-AS1, ELOVL3, ELOVL4, ELOVL5, ELOVL6, ELOVL7, ELP1, ELP2, ELP3, ELP4, ELP5, ELP6, ELSPBP1, EMB, EMBP1, EMC1, EMC1-AS1, EMC10, EMC2, EMC3, EMC4,
EMC6, EMC7, EMC8, EMC9, EMD, EME1, EME2, EMG1, EMG1-1, EMID1, EMILIN2, EMILIN3, EML1, EML2, EML2-AS1, EML3, EML4, EML5, EML6, EMP1, EMP2, EMP3, EMSY, EMSY-DT, EMX1,
EMX2, EMX2OS, EN1, EN2, EN2-DT, ENAH, ENC1, ENDOD1, ENDOG, ENDOV, ENGASE, ENHO, ENKD1, ENKUR, ENO1, ENO1-AS1, ENO3, ENO4, ENOPH1, ENOX1, ENOX2, ENPP1, ENPP2, ENPP3, ENPP4,
ENPP5, ENSA, ENSG00000063587, ENSG00000064489, ENSG00000100101, ENSG00000105793, ENSG00000111671, ENSG00000111780, ENSG00000111850, ENSG00000112541, ENSG00000115239, ENSG00000116957, ENSG00000119812, ENSG00000120709, ENSG00000124224, ENSG00000124593, ENSG00000125514, ENSG00000130703, ENSG00000133961, ENSG00000137843, ENSG00000139323, ENSG00000140650, ENSG00000141858, ENSG00000141979, ENSG00000144455,
ENSG00000144785, ENSG00000145075, ENSG00000145391, ENSG00000145979, ENSG00000148362, ENSG00000149557, ENSG00000151067, ENSG00000151327, ENSG00000151611, ENSG00000152926, ENSG00000154874, ENSG00000156273, ENSG00000158169, ENSG00000158747, ENSG00000159216, ENSG00000159239, ENSG00000163156, ENSG00000163602, ENSG00000164053, ENSG00000164616, ENSG00000165121, ENSG00000166272, ENSG00000166848, ENSG00000167774, ENSG00000167807,
ENSG00000168852, ENSG00000169084, ENSG00000169093, ENSG00000170919, ENSG00000171570, ENSG00000171714, ENSG00000172014, ENSG00000174840, ENSG00000175170, ENSG00000176124, ENSG00000176222, ENSG00000176700, ENSG00000176912, ENSG00000176933, ENSG00000177337, ENSG00000177770, ENSG00000177822, ENSG00000178636, ENSG00000178882, ENSG00000179082, ENSG00000180071, ENSG00000180385, ENSG00000181135, ENSG00000181222, ENSG00000182057,
ENSG00000182257, ENSG00000182912, ENSG00000184012, ENSG00000184220, ENSG00000184414, ENSG00000185168, ENSG00000186184, ENSG00000186301, ENSG00000186369, ENSG00000186448, ENSG00000186854, ENSG00000187812, ENSG00000188002, ENSG00000188185, ENSG00000188223, ENSG00000196096, ENSG00000196295, ENSG00000196605, ENSG00000196741, ENSG00000196826, ENSG00000196951, ENSG00000197182, ENSG00000197536, ENSG00000197912, ENSG00000197943,
ENSG00000198106, ENSG00000198211, ENSG00000198948, ENSG00000200084, ENSG00000203321, ENSG00000203441, ENSG00000203497, ENSG00000203546, ENSG00000203706, ENSG00000203709, ENSG00000203761, ENSG00000203804, ENSG00000204055, ENSG00000204060, ENSG00000204685, ENSG00000204860, ENSG00000205464, ENSG00000205534, ENSG00000205794, ENSG00000206120, ENSG00000206145, ENSG00000206417, ENSG00000206828, ENSG00000212127, ENSG00000212978,
ENSG00000213160, ENSG00000213204, ENSG00000213297, ENSG00000213386, ENSG00000213888, ENSG00000213904, ENSG00000213999, ENSG00000214077, ENSG00000214106, ENSG00000214145, ENSG00000214189, ENSG00000214347, ENSG00000214369, ENSG00000214433, ENSG00000214439, ENSG00000214559, ENSG00000214646, ENSG00000214796, ENSG00000214826, ENSG00000215067, ENSG00000215146, ENSG00000215154, ENSG00000215158, ENSG00000215447, ENSG00000215464,
ENSG00000215493, ENSG00000215790, ENSG00000215838, ENSG00000215878, ENSG00000216775, ENSG00000217801, ENSG00000217862, ENSG00000218586, ENSG00000219993, ENSG00000220804, ENSG00000221990, ENSG00000223473, ENSG00000223475, ENSG00000223478, ENSG00000223508, ENSG00000223635, ENSG00000223653, ENSG00000223725, ENSG00000223734, ENSG00000223745, ENSG00000223797, ENSG00000223799, ENSG00000223813, ENSG00000223935, ENSG00000224032,
ENSG00000224043, ENSG00000224086, ENSG00000224157, ENSG00000224277, ENSG00000224311, ENSG00000224312, ENSG00000224318, ENSG00000224358, ENSG00000224361, ENSG00000224418, ENSG00000224441, ENSG00000224467, ENSG00000224505, ENSG00000224579, ENSG00000224614, ENSG00000224616, ENSG00000224647, ENSG00000224680, ENSG00000224786, ENSG00000224897, ENSG00000224988, ENSG00000225039, ENSG00000225138, ENSG00000225173, ENSG00000225205,
ENSG00000225264, ENSG00000225398, ENSG00000225422, ENSG00000225446, ENSG00000225463, ENSG00000225506, ENSG00000225511, ENSG00000225513, ENSG00000225521, ENSG00000225675, ENSG00000225727, ENSG00000225760, ENSG00000225864, ENSG00000225880, ENSG00000225931, ENSG00000225938, ENSG00000225969, ENSG00000225975, ENSG00000225978, ENSG00000225979, ENSG00000225981, ENSG00000226054, ENSG00000226200, ENSG00000226212, ENSG00000226239,
ENSG00000226314, ENSG00000226386, ENSG00000226419, ENSG00000226435, ENSG00000226510, ENSG00000226659, ENSG00000226756, ENSG00000226803, ENSG00000226819, ENSG00000226853, ENSG00000226856, ENSG00000226864, ENSG00000226900, ENSG00000226912, ENSG00000226944, ENSG00000227036, ENSG00000227110, ENSG00000227195, ENSG00000227295, ENSG00000227398, ENSG00000227438, ENSG00000227492, ENSG00000227540, ENSG00000227543, ENSG00000227671,
ENSG00000227702, ENSG00000227775, ENSG00000227799, ENSG00000227946, ENSG00000227959, ENSG00000228015, ENSG00000228043, ENSG00000228065, ENSG00000228144, ENSG00000228175, ENSG00000228201, ENSG00000228265, ENSG00000228274, ENSG00000228288, ENSG00000228293, ENSG00000228323, ENSG00000228327, ENSG00000228340, ENSG00000228350, ENSG00000228393, ENSG00000228404, ENSG00000228485, ENSG00000228506, ENSG00000228620, ENSG00000228624,
ENSG00000228737, ENSG00000228782, ENSG00000228791, ENSG00000228801, ENSG00000228839, ENSG00000228903, ENSG00000228917, ENSG00000228933, ENSG00000228956, ENSG00000228960, ENSG00000228974, ENSG00000229167, ENSG00000229259, ENSG00000229282, ENSG00000229291, ENSG00000229388, ENSG00000229539, ENSG00000229582, ENSG00000229590, ENSG00000229666, ENSG00000229703, ENSG00000229715, ENSG00000229766, ENSG00000229862, ENSG00000229931,
ENSG00000229947, ENSG00000229970, ENSG00000229989, ENSG00000230021, ENSG00000230084, ENSG00000230091, ENSG00000230124, ENSG00000230185, ENSG00000230216, ENSG00000230310, ENSG00000230530, ENSG00000230555, ENSG00000230641, ENSG00000230658, ENSG00000230695, ENSG00000230866, ENSG00000230910, ENSG00000230992, ENSG00000231154, ENSG00000231170, ENSG00000231188, ENSG00000231294, ENSG00000231304, ENSG00000231441, ENSG00000231566,
ENSG00000231584, ENSG00000231770, ENSG00000231802, ENSG00000231827, ENSG00000231840, ENSG00000231856, ENSG00000231881, ENSG00000231916, ENSG00000231920, ENSG00000232065, ENSG00000232098, ENSG00000232104, ENSG00000232352, ENSG00000232412, ENSG00000232445, ENSG00000232504, ENSG00000232725, ENSG00000232789, ENSG00000232912, ENSG00000233058, ENSG00000233203, ENSG00000233246, ENSG00000233255, ENSG00000233396, ENSG00000233483,
ENSG00000233509, ENSG00000233639, ENSG00000233705, ENSG00000233797, ENSG00000233806, ENSG00000233836, ENSG00000233871, ENSG00000233902, ENSG00000233937, ENSG00000234062, ENSG00000234076, ENSG00000234142, ENSG00000234233, ENSG00000234283, ENSG00000234336, ENSG00000234350, ENSG00000234494, ENSG00000234509, ENSG00000234685, ENSG00000234688, ENSG00000234690, ENSG00000234695, ENSG00000234775, ENSG00000234789, ENSG00000234928,
ENSG00000235010, ENSG00000235013, ENSG00000235042, ENSG00000235079, ENSG00000235084, ENSG00000235151, ENSG00000235159, ENSG00000235189, ENSG00000235214, ENSG00000235280, ENSG00000235354, ENSG00000235361, ENSG00000235408, ENSG00000235501, ENSG00000235510, ENSG00000235636, ENSG00000235790, ENSG00000235924, ENSG00000235944, ENSG00000236008, ENSG00000236017, ENSG00000236021, ENSG00000236153, ENSG00000236200, ENSG00000236269,
ENSG00000236514, ENSG00000236519, ENSG00000236527, ENSG00000236617, ENSG00000236643, ENSG00000236658, ENSG00000236677, ENSG00000236869, ENSG00000236939, ENSG00000237004, ENSG00000237054, ENSG00000237130, ENSG00000237268, ENSG00000237276, ENSG00000237298, ENSG00000237301, ENSG00000237347, ENSG00000237436, ENSG00000237517, ENSG00000237637, ENSG00000237753, ENSG00000237854, ENSG00000237863, ENSG00000237945, ENSG00000237980,
ENSG00000238045, ENSG00000238058, ENSG00000238123, ENSG00000238132, ENSG00000238166, ENSG00000238287, ENSG00000238290, ENSG00000239445, ENSG00000239523, ENSG00000239552, ENSG00000239569, ENSG00000239881, ENSG00000239911, ENSG00000239969, ENSG00000239985, ENSG00000240050, ENSG00000240063, ENSG00000240416, ENSG00000240429, ENSG00000240435, ENSG00000240790, ENSG00000240875, ENSG00000241456, ENSG00000241621, ENSG00000241622,
ENSG00000241690, ENSG00000241990, ENSG00000242073, ENSG00000242242, ENSG00000242337, ENSG00000242759, ENSG00000242797, ENSG00000243024, ENSG00000243479, ENSG00000243501, ENSG00000243766, ENSG00000243993, ENSG00000244036, ENSG00000244239, ENSG00000244300, ENSG00000244513, ENSG00000244560, ENSG00000244573, ENSG00000244619, ENSG00000244627, ENSG00000244649, ENSG00000244879, ENSG00000245059, ENSG00000245112, ENSG00000245281,
ENSG00000245322, ENSG00000245330, ENSG00000245385, ENSG00000245468, ENSG00000245526, ENSG00000245552, ENSG00000245694, ENSG00000245750, ENSG00000245904, ENSG00000245910, ENSG00000245958, ENSG00000246095, ENSG00000246250, ENSG00000246263, ENSG00000246323, ENSG00000246560, ENSG00000246877, ENSG00000246889, ENSG00000246982, ENSG00000247049, ENSG00000247199, ENSG00000247317, ENSG00000247324, ENSG00000247699, ENSG00000247735,
ENSG00000248015, ENSG00000248092, ENSG00000248101, ENSG00000248121, ENSG00000248127, ENSG00000248161, ENSG00000248275, ENSG00000248278, ENSG00000248503, ENSG00000248668, ENSG00000248861, ENSG00000248925, ENSG00000248949, ENSG00000248993, ENSG00000248996, ENSG00000249069, ENSG00000249085, ENSG00000249112, ENSG00000249116, ENSG00000249141, ENSG00000249240, ENSG00000249249, ENSG00000249357, ENSG00000249421, ENSG00000249494,
ENSG00000249572, ENSG00000249590, ENSG00000249599, ENSG00000249650, ENSG00000249673, ENSG00000249679, ENSG00000249740, ENSG00000249773, ENSG00000249846, ENSG00000249898, ENSG00000249967, ENSG00000249996, ENSG00000250061, ENSG00000250222, ENSG00000250282, ENSG00000250299, ENSG00000250339, ENSG00000250343, ENSG00000250344, ENSG00000250349, ENSG00000250385, ENSG00000250432, ENSG00000250600, ENSG00000250622, ENSG00000250629,
ENSG00000250634, ENSG00000250644, ENSG00000250654, ENSG00000250762, ENSG00000250770, ENSG00000250938, ENSG00000250979, ENSG00000251015, ENSG00000251131, ENSG00000251151, ENSG00000251161, ENSG00000251298, ENSG00000251396, ENSG00000251405, ENSG00000251445, ENSG00000251508, ENSG00000251535, ENSG00000251537, ENSG00000251604, ENSG00000251680, ENSG00000252139, ENSG00000252211, ENSG00000253086, ENSG00000253125, ENSG00000253133,
ENSG00000253172, ENSG00000253266, ENSG00000253320, ENSG00000253390, ENSG00000253395, ENSG00000253477, ENSG00000253549, ENSG00000253552, ENSG00000253553, ENSG00000253582, ENSG00000253603, ENSG00000253618, ENSG00000253653, ENSG00000253669, ENSG00000253695, ENSG00000253720, ENSG00000253852, ENSG00000253882, ENSG00000253917, ENSG00000253919, ENSG00000254027, ENSG00000254064, ENSG00000254271, ENSG00000254333, ENSG00000254363,
ENSG00000254427, ENSG00000254483, ENSG00000254553, ENSG00000254610, ENSG00000254635, ENSG00000254670, ENSG00000254678, ENSG00000254692, ENSG00000254732, ENSG00000254762, ENSG00000254791, ENSG00000254854, ENSG00000254860, ENSG00000254909, ENSG00000254929, ENSG00000254973, ENSG00000255045, ENSG00000255050, ENSG00000255054, ENSG00000255073, ENSG00000255085, ENSG00000255104, ENSG00000255121, ENSG00000255139, ENSG00000255145,
ENSG00000255198, ENSG00000255234, ENSG00000255236, ENSG00000255254, ENSG00000255292, ENSG00000255326, ENSG00000255330, ENSG00000255339, ENSG00000255432, ENSG00000255439, ENSG00000255507, ENSG00000255508, ENSG00000255513, ENSG00000255517, ENSG00000255568, ENSG00000255663, ENSG00000255730, ENSG00000255835, ENSG00000255872, ENSG00000255921, ENSG00000255966, ENSG00000255992, ENSG00000256028, ENSG00000256030, ENSG00000256044,
ENSG00000256073, ENSG00000256100, ENSG00000256151, ENSG00000256155, ENSG00000256164, ENSG00000256206, ENSG00000256248, ENSG00000256377, ENSG00000256407, ENSG00000256448, ENSG00000256500, ENSG00000256514, ENSG00000256566, ENSG00000256591, ENSG00000256594, ENSG00000256632, ENSG00000256646, ENSG00000256742, ENSG00000256825, ENSG00000256861, ENSG00000256925, ENSG00000256943, ENSG00000256950, ENSG00000256966, ENSG00000257052,
ENSG00000257126, ENSG00000257135, ENSG00000257221, ENSG00000257252, ENSG00000257303, ENSG00000257319, ENSG00000257327, ENSG00000257355, ENSG00000257379, ENSG00000257433, ENSG00000257488, ENSG00000257489, ENSG00000257520, ENSG00000257545, ENSG00000257622, ENSG00000257718, ENSG00000257800, ENSG00000257808, ENSG00000257839, ENSG00000257921, ENSG00000257953, ENSG00000258017, ENSG00000258048, ENSG00000258072, ENSG00000258086,
ENSG00000258101, ENSG00000258186, ENSG00000258256, ENSG00000258311, ENSG00000258325, ENSG00000258384, ENSG00000258404, ENSG00000258446, ENSG00000258457, ENSG00000258465, ENSG00000258504, ENSG00000258507, ENSG00000258529, ENSG00000258531, ENSG00000258539, ENSG00000258568, ENSG00000258633, ENSG00000258653, ENSG00000258655, ENSG00000258658, ENSG00000258665, ENSG00000258674, ENSG00000258677, ENSG00000258691, ENSG00000258704,
ENSG00000258728, ENSG00000258748, ENSG00000258777, ENSG00000258790, ENSG00000258881, ENSG00000258924, ENSG00000258957, ENSG00000258982, ENSG00000259053, ENSG00000259066, ENSG00000259080, ENSG00000259088, ENSG00000259115, ENSG00000259132, ENSG00000259164, ENSG00000259171, ENSG00000259215, ENSG00000259236, ENSG00000259251, ENSG00000259280, ENSG00000259316, ENSG00000259319, ENSG00000259347, ENSG00000259349, ENSG00000259404
